Organism: Homo sapiens
Source: Enrichr library Jensen TISSUES
Set type: genes or proteins expressed in a tissue or cell type
Resource: http://tissues.jensenlab.org/

Genes (13):
HK3, IDH3A, IDH3B, LPXN, LRRFIP2, MOGAT3, NOTUM, PMP2, SLITRK1, TLL1, TREH, VGLL2, ZBP1

Gene set: Flight_muscle
